Organism: Homo sapiens
Source: Enrichr library Orphanet Augmented 2021
Set type: genes associated with a disease
Resource: http://www.orphadata.org/

Genes (101):
AC011380, ADGRE2, ADGRE3, AOAH, APOBEC3A, AQP9, ARL11, BEST1, C1orf162, C5AR1, C5AR2, CD300A, CD300C, CD300E, CD300LB, CD300LF, CD84, CEACAM3, CEACAM4, CFP, CLEC12A, CLEC4D, CLEC4E, CLEC5A, CLEC7A,
CR1, CSF2RA, CSF3R, CXCR2, CYTH4, DPEP2, FCAR, FCER1G, FCGR1BP, FCGR2A, FCGR3A, FCGR3B, FCN1, FFAR2, FGD2, FGR, FPR1, FPR2, GAPT, HAVCR2, HCK, HK3, IGSF6, ITGAM, ITGAX,
LAIR1, LAT2, LILRA1, LILRA2, LILRA3, LILRA5, LILRA6, LILRB1, LILRB2, LILRB3, LILRB4, LRRC25, LST1, MCEMP1, MEFV, MNDA, MPEG1, MS4A14, MS4A6A, MS4A7, MYO1F, NCF1, NCF1B, NCF1C, NFAM1,
NLRP12, P2RY13, PADI4, PEAK3, PILRA, PRAM1, PTAFR, RASGRP4, S100A12, SCIMP, SIGLEC10, SIGLEC14, SIGLEC5, SIGLEC7, SIGLEC9, SIRPB1, SIRPB2, SIRPD, SLC11A1, SLC24A4, SPI1, TBXAS1, TLR8, TREM1, TREML4,
TYROBP

Set: Tuberculosis ORPHA:3389
